NKX2-1-AS1 (NKX2-1 antisense RNA 1)
Homo sapiens, LncTarD

Negatively regulated targets (1):
- CD274 (CD274 molecule): Lung cancer, transcriptional regulation, cell migration(-); PMID 30258080
